GO term: embryonic hindgut morphogenesis
Species: Bos taurus
Database: Gene Ontology annotations
Description: The process in which the anatomical structures of the hindgut are generated and organized, during the embryonic phase.
Identifier: GO:0048619
Parent terms: is a embryonic morphogenesis; part of hindgut morphogenesis
Aspect: biological process
Evidence codes: IEA electronic annotation

Genes annotated directly (1):
- DACT1 (dishevelled binding antagonist of beta catenin 1): involved in, IEA
